Organism: Mus musculus
Source: miEAA, GO Annotations indirect mature

microRNAs (3):
- mmu-miR-17-5p
- mmu-miR-1a-3p
- mmu-miR-363-3p

microRNA set: primary palate development (GO:1903929)
